Organism: Homo sapiens
Source: Human Phenotype Ontology gene annotations

Genes with this phenotype in their diseases (2):
- PIGN (phosphatidylinositol glycan anchor biosynthesis class N): Multiple congenital anomalies-hypotonia-seizures syndrome (ORPHA:280633, occasional)
- GATA3 (GATA binding protein 3): hypoparathyroidism-deafness-renal disease syndrome (OMIM:146255, 1/1)

Phenotype: Unilateral renal dysplasia
A unilateral form of developmental dysplasia of the kidney.
Identifier: HP:0008718
Parent terms: is a Renal dysplasia
